Cell type: Myeloid cells, Urinary
Species: Homo sapiens
Database: singleCellBase
Papers: Antibody targeting of B7-H4 enhances the immune response in urothelial carcinoma
Tissue: Urinary

Markers, PMID 32363111 (1):
- CD68 (CD68 molecule)
